# myoclonic dystonia 26

Organism: Xenopus laevis
Source: Alliance of Genome Resources disease annotations
Evidence codes: IEA electronic annotation

A myoclonic dystonia characterized by onset of myoclonic jerks affecting the upper limbs, progressing to dystonia with predominant involvement of the craniocervical regions, and has material basis in autosomal dominant inheritance of heterozygous mutation in the KCTD17 gene on chromosome 22q12.

Associated genes (1):
- kctd17.S (potassium channel tetramerization domain containing 17 S homeolog): implicated via orthology, IEA based on KCTD17 (Hsa)

Identifier: DOID:0090036
Synonyms: DYT26
Parent terms: is a autosomal dominant disease; is a myoclonic dystonia
